ZNF280D (zinc finger protein 280D)
Homo sapiens, ChEA3 tissue library, heart

Content: genes co-expressed with the factor in samples of this tissue

Co-expressed genes (300):
XAF1, OTUD7B, DIP2A, RASEF, AC008072.1, DIP2C-AS1, TTC6, STAB2, FAM228B, CYP3A5, DTNA, LRRC8C, ZNF605, AK9, PRDM5, PRSS3, B4GALNT2, RP11-505K9.4, CFAP97, RP11-124L9.2, ACSM2A, PEAK1, NEU3, NEK4, ZBTB46,
ACSM2B, PRSS22, SESN3, ADH1A, DIO2, INTS7, MTF1, TGFB3, PRPF3, FERRY3, GOLGA6L4, CYP17A1, FAF1, ZNF671, ABCA9, WFDC1, TAP2, TBCK, CLEC16A, RAG2, SLC9A8, OPN4, METTL22, AP3M1, PPIAP25,
RP11-5P22.1, CAPN10, GABBR2, GOLGA6C, DMWD, U66059.29, ERCC6, PLCB2, RP11-506B6.5, PCGF1, ICAM5, REXO1L6P, RP13-582O9.6, AGBL4, KBTBD11, ZNF366, LARP7P3, EDC4, CACNA1I, NAV2, ALOXE3, PARP15, C1GALT1P1, KRT8P46, PKD1P6,
AFF3, ALG1L1P, RPGR, LRRC37A2, AC087499.5, SH3PXD2B, DNASE1, MYO16, LGI4, RP11-466J24.1, RIC3, PRSS59P, C10orf90, ANKRD13D, MRPS5, HEBP2, ADPRS, CCDC144NL, ERLIN2, SCARA3, NEDD4L, DSC3, UVRAG, WDR72, FHOD1,
PRSS2, AKAP13, PSMD10P3, PLEKHA1, OLA1P3, HABP2, KLHL6, SALL4P5, ZNF831, KAT7, ZMIZ2, PKD1, ZNF546, CRLF3, RSKR, ITGA9, AC110926.4, GTF2E2, ZCCHC3, INO80D, TG, CARD14, IRAK3, GPRASP1, GCOM1,
THSD1, IDH3B, SMG1P7, HOXC6, AGPAT3, TRAPPC4, TTC23, STK31, CHST14, GLB1L3, HERC2P9, HYCC2, SNUPN, ARHGEF18, GTPBP1, REEP1, NSD1, IKZF3, ZNF639, ZNF736, ZNF112, CC2D2A, PUS7L, SASH1, SMG1P1,
WDFY4, RP11-9J18.1, GUCY1A2, TPH2, ZNF44, ZNF283, APBA1, APLF, CCNO, CAPS2, SLC14A2, DBT, CYP4F29P, DNAJC1, ADAM32, AKAP9, HPS5, MC1R, ZBTB20, ZNF596, INPP4B, HOMER2, EFCAB3, ANKRD36C, SLC27A2,
SIGLEC8, RPH3AL, BLTP1, HTN1, AKR1C1, ZNF529, MTCL1, IGFL4, TUT1, SPAG16, POLK, TULP4, AC129778.2, CREB1, RSPH6A, RP11-226E21.4, SEMA7A, KBTBD6, CDKL5, POU2F2, HOOK3, ZNF829, EFCAB12, ZNF717, BCLAF3,
USH2A, MYO9A, TTC21B, SYK, TPRXL, CCDC171, ZNF780B, RPSAP36, TMEM101, MTO1, RP11-1023L17.1, RP11-566K19.9, ZNF141, CTD-2554C21.2, SACK1F, PFN1P2, ZNF350, MCPH1, APOL4, KCNB1, CCDC144BP, SNX20, ZNF793, DPY19L2P2, ZC3H13,
MAP3K13, KIAA2012, CECR7, PKN2, SSTR2, FKBP1A, RORA, AC000367.1, KLRD1, TRAPPC3L, TEX35, LBX2, MARF1, BPTF, DHRS2, MYO1H, RDH16, KEAP1, RP11-453N18.1, NXNL2, ADGRA3, GRID2, SMIM8, DNAI4, RP11-153M7.3,
DYNC2I1, NUGGC, HERC1, ZNF573, FIGNL2, ZBTB25, MYBL1, KAT6B, DLEU1, QTRT2, UBXN1, ZNF680, ZNF584, ZNF790, AP000769.1, ZNF37BP, ST8SIA5, CDC14B, TOR4A, RNF213, MPPED2, C1QTNF7, SEC14L4, RP11-47I22.4, HTRA4,
C15orf61, MPV17L, ZNF519, RRN3P1, PABPC5, ERCC6L2, EFCAB13, IYD, ZNF37A, FBXO30, ZNF674, AFTPH, BIRC6, NWD1, GPATCH2L, ZNF490, FAM47E, TMEM200C, LRRTM4, NADSYN1, ADAMTS17, DPY19L2P3, GPR146, ARK2N, PRPH
